Lobeline
Homo sapiens, Probes & Drugs

Targets (22):
- CHRNA1 (cholinergic receptor nicotinic alpha 1 subunit): biochemical pActivity 5.42
- CHRNA10 (cholinergic receptor nicotinic alpha 10 subunit): biochemical pActivity 7.06
- CHRNA2 (cholinergic receptor nicotinic alpha 2 subunit): biochemical pActivity 7.06
- CHRNA3 (cholinergic receptor nicotinic alpha 3 subunit): biochemical pActivity 7.06
- CHRNA4 (cholinergic receptor nicotinic alpha 4 subunit): biochemical pActivity 8.35; cellular pActivity 8.3
- CHRNA5 (cholinergic receptor nicotinic alpha 5 subunit): biochemical pActivity 7.06
- CHRNA6 (cholinergic receptor nicotinic alpha 6 subunit): biochemical pActivity 7.06
- CHRNA7 (cholinergic receptor nicotinic alpha 7 subunit): biochemical pActivity 5.2; cellular pActivity 5.1
- CHRNA9 (cholinergic receptor nicotinic alpha 9 subunit): biochemical pActivity 7.06
- CHRNB2 (cholinergic receptor nicotinic beta 2 subunit): biochemical pActivity 8.35; cellular pActivity 8.3
- CHRNB3 (cholinergic receptor nicotinic beta 3 subunit): biochemical pActivity 7.06
- CHRNB4 (cholinergic receptor nicotinic beta 4 subunit): biochemical pActivity 7.06
- CYP2D6 (cytochrome P450 family 2 subfamily D member 6 (gene/pseudogene)): biochemical pActivity 6.92
- HRH1 (histamine receptor H1): biochemical pActivity 4.95; cellular pActivity 4.35
- HTR2A (5-hydroxytryptamine receptor 2A): cellular pActivity 5.13
- LMNA (lamin A/C): biochemical pActivity 6.2
- METTL3 (methyltransferase 3, N6-adenosine-methyltransferase complex catalytic subunit): inhibitor
- NACHRALPHA5: biochemical pActivity 4.89
- NFO: biochemical pActivity 5.95
- SLC18A2 (solute carrier family 18 member A2): inhibitor; biochemical pActivity 5.56; cellular pActivity 5.71
- SLC6A3 (solute carrier family 6 member 3): biochemical pActivity 4.55
- SLC6A4 (solute carrier family 6 member 4): biochemical pActivity 4.33
